# mitral valve formation

Organism: Homo sapiens
Source: miEAA, miRPathDB GO Biological process mature

microRNAs (1):
- hsa-miR-200c-3p
